Organism: Homo sapiens
Source: miEAA, miRBase Seed family mature

microRNAs (2):
hsa-miR-3909, hsa-miR-6852-3p

microRNA set: GUCCUCU
